Transcription factor: ZNF641 (zinc finger protein 641)
Species: Homo sapiens
Database: ChEA3 tissue library, cervix
Content: genes co-expressed with the factor in samples of this tissue

Co-expressed genes (300):
TTC19, EZH1, LIG3, RP11-475E11.2, ZSCAN29, ZBTB37, RP11-578F21.1, SLC6A20, PRR14L, ATR, DNAJC16, RP11-1070B7.3, CEP295, UBR1, RP11-603K19.1, VPS26BP1, MGA, PPM1L, B3GALNT2, SPICE1, SHPRH, NAA25, HPS4, KCTD9P1, ANAPC1,
RP11-107K17.2, MDN1, RP11-674I16.2, TSEN2, NUDT13, FBXO38, ZNF621, CCT6A3P, KDM5A, DCAF13P3, SPG11, RP11-75A9.3, HERC2P9, ERCC6L2, RP11-56B16.1, PLD1, DEPDC5, RALGAPA1, TUBB4BP2, TAS2R31, SVEP1, S100PBP, RP11-445J14.1, ALMS1, RP11-556O9.4,
RP5-966M1.4, THOC5, TNPO1P1, TUT4, EIF3FP1, VPS13C, NSD1, SARM1, SPIN3, DCAF4, RP11-123N4.4, NLK, NBAS, GDAP2, BTAF1, BIRC6, HSPA8P19, HIF1AN, RP4-728D4.3, TAS2R19, PRTG, APOBEC2, PCNX1, RNF138P1, TAS2R50,
KIAA0753, RP11-506H20.2, PNPLA3, NABP1, LARP4P, ZNF224, NFX1, MTND1P6, RYKP1, INTS4, ARID2, QRSL1P3, SEMA6D, TAS2R14, REV1, OR7E100P, ZDHHC17, ATM, SETD6, BCL2L11, ZNF740, ESYT3, SDHCP3, POLR3A, TAS2R30,
MEGF11, GPR135, CPLANE1, RP11-62C3.8, MLH3, SCAI, NDEL1, RANBP2, EFHC1, RPL7L1P2, AC011330.5, OR7E162P, IVNS1ABP, RP11-5N19.3, USP9X, RP11-1174L13.2, TADA2A, CCT6A2P, CHD6, TCTN1, RIF1, MACF1, ATP5PBP1, AL354822.1, CCNJP2,
SCO1, RP11-508N12.3, EFCAB13, ALG10B, TARBP1, ZDBF2, PDCD11, SETX, KANSL1, SMG1P3, CLDN20, WDR33, FAAH2, ZNF7, HMGB3P21, PHLPP2, RP11-176H8.1, SCAF11, OSGEP, TFRC, CTD-2353N24.1, SMG1P4, RP11-737O24.3, SPATA12, OR13K1P,
HERC1, PTCD2, POGLUT2P1, BMPR1A, EIF4A2, TAS2R4, SMYD4, SIK2, WDR11, RP11-162A12.3, HEMK1, KATNBL1P3, CHD9, UBR2, MPDZ, ZNF248, C22orf39, OTUD3, ZNF623, YAF2, AKAP10, RP11-132J14.3, YY1P1, RP11-39E3.5, RGPD8,
OPHN1, LRIG2, TTC14, ATAD2B, RPL7P14, BTF3L4P4, VPS8, FBXL20, KNTC1, CCNB1IP1P1, TAS2R15P, RP11-214J9.1, PGBD2, ARL17A, RP11-325L12.5, DDHD1, DMD, RPAIN, THADA, NDUFB4P1, AL356585.1, AL356585.2, NUP98, RP11-203I2.2, UBR4,
MRE11, FAN1, RBM22P4, THPO, ZNF81, PLEKHG1, SMCHD1, LDHAL6CP, CCDC144BP, IQCB1, UTP20, RP11-956A19.1, TAS2R3, GOLGA2P5, ABT1P1, PMS1, MPHOSPH9, ACACA, CFAP69, ANKRD36, RP11-317F20.2, B4GALNT2, USH2A, ZYG11A, RP11-72B4.2,
OTULIN, METTL8, RP1-315G1.1, TGFBR3, EDRF1, RP11-278C7.2, IDE, HSPBAP1, AC018463.4, SCAND3P1, ZNF714, AC064850.4, RP11-401G5.1, NPIPB9, NCBP3, CTC-463N11.1, SFXN2, TAS2R18P, SREK1, MARCHF6, RALGAPA1P1, NF1, DENND5B, CSRNP2, ITPR2,
TTF2, UGGT1, SLC2A3P2, POLQ, TBC1D31, MCM9, MTO1, HNRNPMP1, CLIP1, LDHAL6B, SPIN2A, RP11-241J12.3, DDX18P1, TRA2B, NR2C2, SYT17, POU5F2, CCDC14, FAM156A, GK5, DOP1A, MTND5P25, PTPN4, RP11-486G15.1, RP11-532F6.2,
TRIM27, CDRT4, FAM227A, AP000769.1, NME9, POM121L14P, SECISBP2, RANBP17, UBE2V2P3, ZNF584, ZNF195, BLTP2, POTEI, CLASP2, COL10A1, TAMM41, ACAD10, VPS13A, TRPM7, LUC7L, DDX5, ANGEL2, LOXL3, RP11-30L15.4, IMMP1LP1
